Relations of Homo sapiens CUL2 in curated interaction databases, through Pathway Commons

CUL2 interacts with ABCF1 (IntAct/BioGRID) [PMID 21145461]; ACLY (IntAct/BioGRID) [PMID 21145461, 35831314]; ACTA2 (IntAct/BioGRID) [PMID 21145461]; ACTB (IntAct/BioGRID) [PMID 21145461]; ACTBL2 (IntAct/BioGRID) [PMID 21145461]; ADRB2 (BioGRID) [PMID 19584355]; AGL (IntAct/BioGRID) [PMID 21145461]; AGO2 (IntAct/BioGRID) [PMID 21145461]; AIFM1 (IntAct/BioGRID) [PMID 21145461]; AIMP1 (BioGRID) [PMID 35831314]; AIMP2 (BioGRID) [PMID 35831314]; AKAP8L (IntAct/BioGRID) [PMID 21145461]; ALDOA (IntAct/BioGRID) [PMID 21145461]; ALG3 (HPRD) [PMID 17636018]; ALYREF (IntAct/BioGRID) [PMID 21145461]; ANKRD39 (IntAct/BioGRID) [PMID 21145461, 33961781]; ANXA2 (IntAct/BioGRID) [PMID 21145461]; ANXA2P2 (IntAct) [PMID 21145461]; AP2M1 (BioGRID) [PMID 35831314]; APEX1 (BioGRID) [PMID 28986522]; APOBEC3A (BioGRID) [PMID 29367246]; APOD (IntAct/BioGRID) [PMID 21145461]; APPBP2 (IntAct/BioGRID) [PMID 18187417, 21145461, 33961781]; AR (BioGRID) [PMID 23961993]; ARF1 (DIP) [PMID 21572988].
CUL2 interacts with ARHGAP24 (BioGRID) [PMID 36168627]; ARID1A (BioGRID) [PMID 20086098]; ARID1B (BioGRID) [PMID 20086098]; ARIH1 (IntAct/BioGRID) [PMID 24076655, 27565346, 35831314]; ARNT (BioGRID) [PMID 20049704, 24981860]; ASB2 (BioGRID) [PMID 21119685]; ASB4 (BioGRID/HPRD) [PMID 17636018]; ASPRV1 (IntAct/BioGRID) [PMID 21145461]; ASXL1 (BioGRID) [PMID 32683582]; ATF1 (BioGRID) [PMID 21145461]; ATP5PO (BioGRID) [PMID 21145461]; ATP6V1B2 (BioGRID) [PMID 22863883]; ATP6V1D (BioGRID) [PMID 26344197]; AVP (IntAct/BioGRID) [PMID 28514442, 33961781]; BAG4 (IntAct/BioGRID) [PMID 21145461]; BCL2L11 (BioGRID) [PMID 18420585, 19622774]; BEX2 (BioGRID) [PMID 33299012]; BOLA2 (BioGRID) [PMID 21145461]; BOLA2B (BioGRID) [PMID 21145461]; BRAP (IntAct/BioGRID) [PMID 21145461]; BRCA1 (BioGRID) [PMID 26831064]; BRD4 (BioGRID) [PMID 32416067, 33567268]; BTG3 (IntAct/BioGRID) [PMID 21145461]; BUB3 (BioGRID) [PMID 31911655]; C1QBP (IntAct/BioGRID) [PMID 21145461].
CUL2 interacts with C9orf78 (BioGRID) [PMID 35241646]; CAB39 (IntAct/BioGRID) [PMID 17353931]; CALD1 (IntAct) [PMID 21145461]; CAND1 (IntAct/BioGRID/HPRD) [PMID 12504026, 12609982, 18173839, 21249194, 21778237, 22405651 and 2 more]; CAP1 (BioGRID) [PMID 35831314]; CAPZA1 (BioGRID) [PMID 35831314]; CAPZB (BioGRID) [PMID 35831314]; CARM1 (IntAct/BioGRID) [PMID 21145461, 35831314]; CASP14 (IntAct/BioGRID) [PMID 21145461]; CBFB (DIP/BioGRID) [PMID 24402281, 31253590]; CCDC22 (IntAct/BioGRID) [PMID 23563313, 35831314]; CCDC8 (DIP) [PMID 21572988]; CCNF (BioGRID) [PMID 36114006]; CCT2 (DIP) [PMID 21572988]; CCT3 (DIP) [PMID 21572988]; CCT5 (BioGRID) [PMID 35831314]; CCT6A (DIP) [PMID 21572988]; CCT6B (DIP) [PMID 21572988]; CCT7 (DIP) [PMID 21572988]; CCT8 (BioGRID) [PMID 35831314]; CDC34 (BioGRID) [PMID 25425648, 32941802]; CDKN1A (BioGRID) [PMID 21074724]; CDKN2A (IntAct/BioGRID) [PMID 21145461, 33504946, 35468939]; CEP152 (IntAct/BioGRID) [PMID 21145461]; CFAP300 (IntAct/BioGRID) [PMID 21145461].
CUL2 interacts with CFTR (IntAct) [PMID 31324722]; CIAPIN1 (BioGRID) [PMID 26344197]; CIRBP (IntAct/BioGRID) [PMID 21145461]; CISH (BioGRID) [PMID 18420585]; CLEC4D (BioGRID) [PMID 34709727]; CLTC (IntAct/BioGRID) [PMID 21145461]; CMBL (IntAct/BioGRID) [PMID 17353931]; COMMD1 (IntAct/BioGRID/HPRD) [PMID 17183367, 19339690, 21778237, 23563313, 35831314]; COP1 (BioGRID) [PMID 19295130]; COPS2 (IntAct/BioGRID) [PMID 11967155, 21145461, 22013077, 26186194, 26976604, 28514442 and 3 more]; COPS3 (IntAct/BioGRID) [PMID 16036220, 19295130, 21145461, 26186194, 28514442, 33961781]; COPS4 (IntAct/BioGRID) [PMID 19295130, 21145461]; COPS5 (IntAct/BioGRID) [PMID 18850735, 19295130, 19615732, 21145461, 22013077, 22956996 and 2 more]; COPS6 (IntAct/BioGRID) [PMID 19295130, 19615732, 21145461, 26186194, 28514442, 33961781]; COPS7A (IntAct/BioGRID) [PMID 19295130, 21145461, 26496610]; COPS7B (IntAct/BioGRID) [PMID 21145461, 33961781]; COPS8 (IntAct/BioGRID) [PMID 21145461, 27173435, 28514442, 33961781, 35831314]; COPS9 (IntAct/BioGRID) [PMID 21145461, 33961781]; CSDE1 (BioGRID) [PMID 35831314]; CSNK1E (IntAct/BioGRID) [PMID 23455922]; CSTA (IntAct/BioGRID) [PMID 21145461, 24981860]; CTNNA1 (BioGRID) [PMID 22863883]; CTPS1 (IntAct/BioGRID) [PMID 21145461]; CTSD (IntAct/BioGRID) [PMID 21145461]; CTSL (BioGRID) [PMID 34709727].
CUL2 interacts with CUL1 (DIP/BioGRID) [PMID 19617556, 21572988, 35831314]; CUL3 (DIP/BioGRID) [PMID 19617556, 26344197, 35563538, 35831314]; CUL4A (DIP/BioGRID) [PMID 19617556, 22466964, 32160551]; CUL4B (IntAct/DIP/BioGRID) [PMID 19617556, 21145461]; CUL5 (IntAct/DIP/BioGRID/HPRD) [PMID 17636018, 19037258, 19617556, 21145461]; CUL7 (DIP) [PMID 21572988]; CYLD (BioGRID) [PMID 31067453]; DAZAP1 (IntAct/BioGRID) [PMID 21145461]; DCAF7 (IntAct) [PMID 21145461]; DCD (IntAct/BioGRID) [PMID 21145461]; DCUN1D1 (IntAct/DIP/BioGRID) [PMID 18826954, 19617556, 21145461, 23201271, 23401859, 24192928 and 4 more]; DCUN1D2 (IntAct/DIP/BioGRID) [PMID 19617556, 23201271, 26906416, 28581483]; DCUN1D3 (IntAct/DIP/BioGRID) [PMID 19617556, 23201271, 26906416, 28581483]; DCUN1D4 (BioGRID) [PMID 23201271, 26906416, 28581483]; DCUN1D5 (BioGRID) [PMID 23201271, 24192928, 26906416, 28581483]; DDX1 (IntAct/BioGRID) [PMID 21145461]; DDX17 (IntAct/BioGRID) [PMID 21145461]; DDX3X (IntAct/BioGRID) [PMID 21145461]; DDX5 (IntAct/BioGRID) [PMID 21145461]; DDX56 (IntAct/BioGRID) [PMID 21145461]; DERL2 (IntAct/BioGRID) [PMID 21145461]; DFFB (BioGRID) [PMID 21145461]; DHX15 (IntAct/BioGRID) [PMID 21145461, 35831314]; DHX9 (IntAct/BioGRID) [PMID 21145461]; DLC1 (BioGRID) [PMID 24082123].
CUL2 interacts with DLG3 (IntAct/BioGRID) [PMID 17353931]; DNAJA1 (IntAct/BioGRID) [PMID 21145461]; DNAJB11 (BioGRID) [PMID 35831314]; DNAJB6 (IntAct/BioGRID) [PMID 21145461]; DNAJC10 (IntAct/BioGRID) [PMID 21145461]; DNAJC30 (BioGRID) [PMID 33957083]; DNMT3B (BioGRID) [PMID 20847044]; DPP4 (BioGRID) [PMID 34709727]; DPYSL2 (BioGRID) [PMID 35831314]; DPYSL3 (BioGRID) [PMID 22863883]; DSG1 (IntAct/BioGRID) [PMID 21145461]; DSP (IntAct/BioGRID) [PMID 21145461]; E2F1 (BioGRID) [PMID 27153550]; EDRF1 (IntAct/BioGRID) [PMID 21145461]; EEF1A1 (IntAct/BioGRID) [PMID 21145461]; EEF1A2 (IntAct/BioGRID) [PMID 21145461]; EEF1B2 (IntAct/BioGRID) [PMID 21145461]; EEF1D (IntAct/BioGRID) [PMID 21145461]; EEF1G (IntAct/BioGRID) [PMID 21145461]; EGFLAM (IntAct/BioGRID) [PMID 21145461]; EIF5A (IntAct/BioGRID) [PMID 21145461]; ELAVL1 (IntAct/BioGRID) [PMID 21145461]; ELOB (IntAct/DIP/BioGRID/HPRD) [PMID 7660130, 9122164, 11384984, 12048197, 12149480, 15601820 and 13 more]; ELOC (IntAct/DIP/BioGRID/HPRD) [PMID 7660130, 9122164, 9447969, 10449727, 11384984, 12149480 and 17 more]; ELOCP3 (BioGRID) [PMID 21145461].
CUL2 interacts with EMD (IntAct/BioGRID) [PMID 21145461]; ENO1 (IntAct/BioGRID) [PMID 21145461]; ENO2 (IntAct/BioGRID) [PMID 21145461]; EPAS1 (IntAct/BioGRID) [PMID 24981860]; EPHA6 (IntAct/BioGRID) [PMID 35384245]; EPOR (BioGRID) [PMID 26846855]; EPRS1 (BioGRID) [PMID 35831314]; EWSR1 (IntAct/BioGRID) [PMID 21145461, 29884807]; FAF1 (IntAct/BioGRID) [PMID 18775313]; FAF2 (IntAct/BioGRID) [PMID 18775313]; FAM98A (IntAct/BioGRID) [PMID 21145461]; FASN (BioGRID) [PMID 35831314]; FBF1 (IntAct/BioGRID) [PMID 21145461]; FBXL2 (BioGRID) [PMID 23604317]; FBXW5 (BioGRID) [PMID 33961781]; FBXW8 (IntAct/DIP/BioGRID) [PMID 21572988]; FEM1A (IntAct/BioGRID) [PMID 21145461, 33961781]; FEM1B (IntAct/BioGRID) [PMID 15601820, 18187417, 21145461, 32941802, 33961781]; FEM1C (IntAct/BioGRID) [PMID 21145461, 33961781]; FLG (IntAct/BioGRID) [PMID 21145461]; FLG2 (IntAct/BioGRID) [PMID 21145461]; FLNA (BioGRID) [PMID 35831314]; FLNB (BioGRID) [PMID 35831314]; FLNC (BioGRID) [PMID 35831314]; FMR1 (IntAct) [PMID 21145461].
CUL2 interacts with FNIP1 (BioGRID) [PMID 32941802]; FOS (IntAct) [PMID 20195357]; FUS (IntAct/BioGRID) [PMID 21145461]; FZR1 (BioGRID) [PMID 33306668]; GAPDH (IntAct/BioGRID) [PMID 21145461]; GARS1 (BioGRID) [PMID 35831314]; GATA4 (IntAct/BioGRID) [PMID 35140242]; GCNT3 (BioGRID) [PMID 33961781]; GDPD3 (IntAct/BioGRID) [PMID 21145461]; GH1 (IntAct) [PMID 17353931]; GLDC (IntAct/BioGRID) [PMID 21145461]; GLMN (IntAct/BioGRID) [PMID 22405651, 28514442, 33961781, 35831314]; GPS1 (IntAct/BioGRID/HPRD) [PMID 11337588, 21145461, 33961781, 35831314]; GRSF1 (IntAct/BioGRID) [PMID 21145461]; GSTP1 (IntAct/BioGRID) [PMID 21145461]; H1-2 (IntAct/BioGRID) [PMID 21145461]; H2BC21 (IntAct/BioGRID) [PMID 21145461]; H4C1 (BioGRID) [PMID 21145461]; H4C11 (BioGRID) [PMID 21145461]; H4C12 (BioGRID) [PMID 21145461]; H4C13 (BioGRID) [PMID 21145461]; H4C14 (BioGRID) [PMID 21145461]; H4C15 (BioGRID) [PMID 21145461]; H4C16 (BioGRID) [PMID 21145461]; H4C2 (BioGRID) [PMID 21145461].
CUL2 interacts with H4C3 (BioGRID) [PMID 21145461]; H4C4 (BioGRID) [PMID 21145461]; H4C5 (BioGRID) [PMID 21145461]; H4C6 (BioGRID) [PMID 21145461]; H4C8 (BioGRID) [PMID 21145461]; H4C9 (BioGRID) [PMID 21145461]; HERC5 (BioGRID) [PMID 35671810]; HIF1A (IntAct/BioGRID) [PMID 17132228, 17439941, 18323857, 19940151, 23401859, 27320910 and 1 more]; HNF4A (BIND) [PMID 14988562]; HNRNPA0 (IntAct/BioGRID) [PMID 21145461]; HNRNPA1 (IntAct/BioGRID) [PMID 21145461]; HNRNPA2B1 (IntAct/BioGRID) [PMID 21145461]; HNRNPA3 (IntAct/BioGRID) [PMID 21145461]; HNRNPAB (IntAct/BioGRID) [PMID 21145461]; HNRNPC (IntAct/BioGRID) [PMID 21145461]; HNRNPCL1 (IntAct/BioGRID) [PMID 21145461]; HNRNPD (IntAct/BioGRID) [PMID 21145461, 22086907]; HNRNPDL (IntAct/BioGRID) [PMID 21145461]; HNRNPF (IntAct/BioGRID) [PMID 21145461]; HNRNPH1 (IntAct/BioGRID) [PMID 21145461]; HNRNPH2 (BioGRID) [PMID 21145461]; HNRNPH3 (IntAct/BioGRID) [PMID 21145461]; HNRNPK (IntAct/BioGRID) [PMID 21145461, 35831314]; HNRNPM (IntAct/BioGRID) [PMID 21145461]; HNRNPR (IntAct/BioGRID) [PMID 21145461].
CUL2 interacts with HNRNPU (IntAct/BioGRID) [PMID 21145461]; HNRNPUL1 (IntAct/BioGRID) [PMID 21145461]; HRNR (IntAct/BioGRID) [PMID 21145461]; HSP90AA1 (IntAct/BioGRID) [PMID 21145461, 22939624]; HSP90AA2P (IntAct) [PMID 21145461]; HSP90AB1 (IntAct/BioGRID) [PMID 21145461, 22939624]; HSP90AB2P (IntAct/BioGRID) [PMID 21145461]; HSP90B1 (IntAct/BioGRID) [PMID 21145461]; HSPA1A (BioGRID) [PMID 21145461, 35831314]; HSPA1B (BioGRID) [PMID 21145461, 35831314]; HSPA1L (IntAct/BioGRID) [PMID 21145461]; HSPA5 (IntAct/BioGRID) [PMID 21145461, 35831314]; HSPA7 (IntAct/BioGRID) [PMID 21145461, 35831314]; HSPA8 (IntAct/BioGRID) [PMID 21145461, 32687490]; HSPA9 (IntAct/BioGRID) [PMID 21145461, 35831314]; HSPD1 (IntAct/BioGRID) [PMID 21145461]; HTT (IntAct) [PMID 17500595]; IARS1 (BioGRID) [PMID 35831314]; IFITM1 (BioGRID) [PMID 34709727]; IFITM3 (BioGRID) [PMID 34709727]; IGF2BP1 (IntAct/BioGRID) [PMID 21145461]; IGHV3OR15-7 (BioGRID) [PMID 21145461]; IGKV4-1 (IntAct/BioGRID) [PMID 21145461]; IKZF1 (IntAct/BioGRID) [PMID 28514442, 33961781]; ILF2 (IntAct/BioGRID) [PMID 21145461].
CUL2 interacts with ILF3 (IntAct/BioGRID) [PMID 21145461]; IMPDH2 (BioGRID) [PMID 35831314]; IPO5 (BioGRID) [PMID 35831314]; IRS4 (IntAct/BioGRID) [PMID 21145461]; JUP (IntAct/BioGRID) [PMID 21145461, 22863883]; KARS1 (BioGRID) [PMID 35831314]; KAT2A (BioGRID) [PMID 19339690]; KATNIP (IntAct) [PMID 26714646]; KCTD5 (IntAct/BioGRID) [PMID 17353931]; KEAP1 (BioGRID) [PMID 15572695]; KHNYN (IntAct/BioGRID) [PMID 30659753]; KHSRP (IntAct/BioGRID) [PMID 21145461]; KIF5B (BioGRID) [PMID 35831314]; KLC3 (IntAct/BioGRID) [PMID 21145461]; KLF4 (BioGRID) [PMID 22284679]; KLHDC10 (IntAct/BioGRID) [PMID 20562859, 21145461, 33961781]; KLHDC2 (IntAct/BioGRID) [PMID 18187417, 21145461, 28514442, 33961781]; KLHDC3 (IntAct/BioGRID) [PMID 18187417, 21145461, 26186194, 28514442, 33961781, 35468939]; KPNB1 (BioGRID) [PMID 22863883]; KRT1 (IntAct/BioGRID) [PMID 21145461]; KRT10 (IntAct/BioGRID) [PMID 21145461]; KRT13 (IntAct/BioGRID) [PMID 21145461]; KRT14 (IntAct/BioGRID) [PMID 21145461]; KRT16 (IntAct/BioGRID) [PMID 21145461]; KRT2 (IntAct/BioGRID) [PMID 21145461].
CUL2 interacts with KRT24 (IntAct/BioGRID) [PMID 21145461]; KRT27 (BioGRID) [PMID 33961781]; KRT5 (IntAct/BioGRID) [PMID 21145461]; KRT6A (IntAct/BioGRID) [PMID 21145461]; KRT6C (IntAct/BioGRID) [PMID 21145461]; KRT71 (IntAct/BioGRID) [PMID 21145461]; KRT75 (IntAct/BioGRID) [PMID 21145461]; KRT76 (IntAct/BioGRID) [PMID 21145461]; KRT78 (IntAct/BioGRID) [PMID 21145461]; KRT9 (IntAct/BioGRID) [PMID 21145461]; LAGE3 (BioGRID) [PMID 22912744]; LAIR2 (BioGRID) [PMID 33961781]; LARP1 (IntAct/BioGRID) [PMID 21145461]; LARS1 (BioGRID) [PMID 35831314]; LGALS3BP (IntAct/BioGRID) [PMID 21145461]; LOXL1 (IntAct/BioGRID) [PMID 21145461]; LRR1 (IntAct/BioGRID) [PMID 15601820, 19295130, 21145461, 33961781]; LRRC14 (IntAct/BioGRID) [PMID 19295130, 21145461, 33961781]; LRRK2 (IntAct) [PMID 31046837]; LUC7L3 (IntAct/BioGRID) [PMID 21145461]; MAGEA6 (IntAct) [PMID 17353931]; MAP4 (BioGRID) [PMID 35831314]; MAPT (IntAct) [PMID 35063084]; MARS1 (BioGRID) [PMID 35831314]; MAT2A (BioGRID) [PMID 35831314].
CUL2 interacts with MATR3 (BioGRID) [PMID 29884807]; MBD3 (BioGRID) [PMID 33016927]; MCC (IntAct) [PMID 17353931]; MCM3 (IntAct/BioGRID) [PMID 21145461]; MED8 (BioGRID/HPRD) [PMID 12149480]; METTL14 (IntAct/BioGRID) [PMID 29507755]; METTL3 (IntAct/BioGRID) [PMID 29507755]; MKNK2 (BioGRID) [PMID 16856496]; MLPH (IntAct/BioGRID) [PMID 21145461]; MORC2 (IntAct/BioGRID) [PMID 21145461]; MOV10 (BioGRID) [PMID 22658674]; MRM1 (IntAct/BioGRID) [PMID 26186194, 28514442]; MRM3 (IntAct/BioGRID) [PMID 17353931]; MRTO4 (IntAct/BioGRID) [PMID 21145461]; MSH2 (BioGRID) [PMID 22863883]; MSN (BioGRID) [PMID 35831314]; MTHFD1 (IntAct/BioGRID) [PMID 21145461]; MTHFSD (IntAct/BioGRID) [PMID 21145461]; MTMR14 (BioGRID) [PMID 28675297]; MTMR4 (BioGRID) [PMID 28675297]; MYO10 (BioGRID) [PMID 36861887]; N4BP1 (BioGRID) [PMID 31319543]; NAP1L1 (IntAct/BioGRID) [PMID 21145461]; NARS1 (BioGRID) [PMID 22863883]; NCL (IntAct/BioGRID) [PMID 21145461].
CUL2 interacts with NDRG1 (BioGRID) [PMID 19622774]; NEDD8 (IntAct/DIP/BioGRID/HPRD) [PMID 16503656, 16620772, 18274552, 21145461, 22466964, 31444342]; NFRKB (IntAct/BioGRID) [PMID 21145461]; NKAPL (IntAct/BioGRID) [PMID 21145461]; NLRC5 (BioGRID) [PMID 36126167]; NONO (IntAct/BioGRID) [PMID 21145461]; NPM1 (IntAct/BioGRID) [PMID 21145461]; NR3C1 (IntAct) [PMID 20195357]; NRBP1 (BioGRID) [PMID 32160551]; NSFL1C (BioGRID) [PMID 18775313]; NT5DC3 (BioGRID) [PMID 35831314]; NTRK1 (BioGRID) [PMID 25921289]; NUCB2 (IntAct/BioGRID) [PMID 21145461]; NUDC (BioGRID) [PMID 35831314]; NUDT1 (IntAct/BioGRID) [PMID 21145461]; NUP214 (IntAct/BioGRID) [PMID 21145461]; NUP88 (IntAct/BioGRID) [PMID 21145461]; NXF1 (BioGRID) [PMID 22658674]; OBSL1 (DIP) [PMID 21572988]; OR6K3 (BioGRID) [PMID 24981860]; OSGEP (BioGRID) [PMID 22912744, 35831314]; OXT (IntAct/BioGRID) [PMID 28514442, 33961781]; P4HB (IntAct/BioGRID) [PMID 17353931]; PABPC1 (IntAct/BioGRID) [PMID 21145461, 35831314]; PABPC4 (IntAct/BioGRID) [PMID 21145461].
CUL2 interacts with PABPN1 (IntAct/BioGRID) [PMID 21145461]; PAK4 (IntAct/BioGRID) [PMID 32707033]; PARP1 (BioGRID) [PMID 35013556]; PARP14 (IntAct/BioGRID) [PMID 21145461]; PCBP1 (IntAct/BioGRID) [PMID 21145461]; PCBP2 (IntAct/BioGRID) [PMID 21145461]; PCMT1 (IntAct/BioGRID) [PMID 21145461]; PCMTD2 (BioGRID) [PMID 18187417]; PCNA (IntAct/BioGRID) [PMID 21145461]; PDCD5 (DIP) [PMID 21572988]; PDCD6 (IntAct/BioGRID) [PMID 21145461]; PEPD (IntAct/BioGRID) [PMID 21145461]; PFDN5 (DIP/BioGRID) [PMID 17786314, 21572988]; PFKFB3 (IntAct/BioGRID) [PMID 17353931]; PHGDH (IntAct/BioGRID) [PMID 21145461]; PHKA2 (BioGRID) [PMID 21145461]; PKM (IntAct/BioGRID) [PMID 21145461]; PLEKHA4 (BioGRID) [PMID 31091453]; PLEKHF2 (BioGRID) [PMID 35831314]; PLK1 (BioGRID) [PMID 23455478]; PLOD1 (IntAct/BioGRID) [PMID 21145461]; PLOD2 (BioGRID) [PMID 35831314]; POGLUT2 (IntAct/BioGRID) [PMID 21145461]; POLR2A (IntAct/BioGRID) [PMID 21145461, 30349055]; POP7 (IntAct/BioGRID) [PMID 21145461].
CUL2 interacts with POTEG (BioGRID) [PMID 33961781]; PPFIA1 (IntAct/BioGRID) [PMID 21145461]; PPP1R21 (IntAct/BioGRID) [PMID 21145461]; PRAME (IntAct/BioGRID) [PMID 21145461, 21822215, 22912744, 23460923, 26186194, 28514442 and 1 more]; PRAMEF12 (BioGRID) [PMID 33961781]; PRAMEF17 (IntAct/BioGRID) [PMID 28514442, 33961781]; PRAMEF2 (BioGRID) [PMID 34593639]; PRAMEF9 (BioGRID) [PMID 33961781]; PRC1 (BioGRID) [PMID 31586073]; PRDX1 (IntAct/BioGRID) [PMID 21145461]; PRDX2 (IntAct/BioGRID) [PMID 21145461]; PRDX3 (IntAct/BioGRID) [PMID 21145461]; PRDX4 (IntAct/BioGRID) [PMID 21145461]; PRKAR1A (BioGRID) [PMID 35831314]; PRKN (BioGRID) [PMID 35256949, 35509820]; PRMT1 (IntAct/BioGRID) [PMID 21145461]; PRPF39 (IntAct/BioGRID) [PMID 21145461]; PSMA5 (BioGRID) [PMID 35831314]; PSMD4 (IntAct/BioGRID) [PMID 21145461]; PSME1 (BioGRID) [PMID 35831314]; PTBP3 (IntAct) [PMID 22575643]; PTCH1 (BioGRID) [PMID 26885983]; PTOV1 (IntAct/BioGRID) [PMID 21145461]; PTP4A3 (IntAct/BioGRID) [PMID 17353931, 28675297]; PTPN1 (BioGRID) [PMID 35831314].
CUL2 interacts with PTPN14 (BioGRID) [PMID 22948661, 27432908]; PYCARD (IntAct/BioGRID) [PMID 28514442, 33961781]; PYGB (BioGRID) [PMID 21145461]; QARS1 (BioGRID) [PMID 35831314]; QPCT (IntAct/BioGRID) [PMID 21145461]; RACK1 (BioGRID) [PMID 18420585]; RAMAC (IntAct/BioGRID) [PMID 21145461]; RAN (BioGRID) [PMID 35831314]; RANBP2 (IntAct/BioGRID) [PMID 21145461]; RARA (BioGRID) [PMID 21145461]; RBM14 (BioGRID) [PMID 21145461]; RBM3 (IntAct/BioGRID) [PMID 21145461]; RBM4 (IntAct/BioGRID) [PMID 21145461]; RBX1 (IntAct/BioGRID/HPRD) [PMID 10230407, 10579999, 11384984, 11861641, 12149480, 12481031 and 22 more]; RCBTB1 (IntAct/BioGRID) [PMID 21145461]; RECQL4 (BioGRID) [PMID 29229926]; RELA (IntAct/BioGRID) [PMID 19270718, 19327355, 24442433]; RGS20 (IntAct/BioGRID) [PMID 28514442]; RHOB (BioGRID) [PMID 25540389]; RIN3 (IntAct/BioGRID) [PMID 32552912]; RNF113A (BioGRID) [PMID 35819319]; RNF187 (IntAct/BioGRID) [PMID 21145461, 33961781]; RNF7 (BioGRID/HPRD) [PMID 10230407, 19250909]; RNMT (IntAct/BioGRID) [PMID 21145461]; RNPS1 (IntAct/BioGRID) [PMID 21145461].
CUL2 interacts with ROCK1 (BioGRID) [PMID 35831314]; RPL10P16 (BioGRID) [PMID 21145461]; RPL11 (IntAct/BioGRID) [PMID 21145461]; RPL12 (IntAct/BioGRID) [PMID 21145461]; RPL13 (IntAct/BioGRID) [PMID 21145461]; RPL13P12 (BioGRID) [PMID 21145461]; RPL14 (IntAct/BioGRID) [PMID 21145461]; RPL15 (IntAct/BioGRID) [PMID 21145461]; RPL18 (IntAct/BioGRID) [PMID 21145461]; RPL19 (IntAct/BioGRID) [PMID 21145461]; RPL21 (BioGRID) [PMID 21145461]; RPL21P16 (BioGRID) [PMID 21145461]; RPL21P19 (BioGRID) [PMID 21145461]; RPL22 (IntAct/BioGRID) [PMID 21145461]; RPL23 (IntAct/BioGRID) [PMID 21145461]; RPL23A (IntAct/BioGRID) [PMID 21145461]; RPL24 (IntAct/BioGRID) [PMID 21145461]; RPL27 (IntAct/BioGRID) [PMID 21145461]; RPL27A (IntAct/BioGRID) [PMID 21145461]; RPL28 (IntAct/BioGRID) [PMID 21145461]; RPL29P11 (BioGRID) [PMID 21145461]; RPL29P30 (BioGRID) [PMID 21145461]; RPL3 (IntAct/BioGRID) [PMID 21145461]; RPL31 (IntAct/BioGRID) [PMID 21145461]; RPL35P5 (BioGRID) [PMID 17353931].
CUL2 interacts with RPL36 (IntAct/BioGRID) [PMID 21145461]; RPL36AP37 (BioGRID) [PMID 21145461]; RPL38 (IntAct/BioGRID) [PMID 21145461]; RPL4 (IntAct/BioGRID) [PMID 21145461]; RPL5 (IntAct/BioGRID) [PMID 21145461]; RPL6 (IntAct/BioGRID) [PMID 21145461]; RPL7 (BioGRID) [PMID 21145461]; RPL7A (IntAct) [PMID 21145461]; RPL7AP27 (BioGRID) [PMID 21145461]; RPL7AP9 (BioGRID) [PMID 21145461]; RPL7P32 (BioGRID) [PMID 21145461]; RPL8 (IntAct/BioGRID) [PMID 21145461]; RPL9 (IntAct/BioGRID) [PMID 21145461]; RPL9P7 (IntAct/BioGRID) [PMID 21145461]; RPL9P8 (IntAct/BioGRID) [PMID 21145461]; RPLP0 (IntAct/BioGRID) [PMID 21145461]; RPLP1 (IntAct/BioGRID) [PMID 21145461]; RPLP2 (IntAct/BioGRID) [PMID 21145461]; RPN2 (BioGRID) [PMID 36168628]; RPS13 (IntAct/BioGRID) [PMID 21145461]; RPS14 (IntAct/BioGRID) [PMID 21145461]; RPS15A (IntAct/BioGRID) [PMID 21145461]; RPS16 (IntAct/BioGRID) [PMID 21145461]; RPS18 (BioGRID) [PMID 21145461]; RPS2 (IntAct/BioGRID) [PMID 21145461].
CUL2 interacts with RPS20 (IntAct/BioGRID) [PMID 21145461]; RPS23 (IntAct/BioGRID) [PMID 21145461]; RPS24 (IntAct/BioGRID) [PMID 21145461]; RPS25 (IntAct/BioGRID) [PMID 21145461]; RPS27 (IntAct/BioGRID) [PMID 21145461]; RPS27A (DIP) [PMID 22466964]; RPS3 (IntAct/BioGRID) [PMID 21145461]; RPS3A (IntAct/BioGRID) [PMID 21145461]; RPS4X (IntAct/BioGRID) [PMID 21145461]; RPS6 (IntAct/BioGRID) [PMID 21145461]; RPS8 (IntAct/BioGRID) [PMID 21145461]; RPS9 (IntAct/BioGRID) [PMID 21145461]; RPSAP55 (BioGRID) [PMID 21145461]; RTCB (IntAct/BioGRID) [PMID 21145461]; RTRAF (IntAct/BioGRID) [PMID 21145461]; S100A2 (BioGRID) [PMID 35831314]; S100A8 (BioGRID) [PMID 24981860]; S100A9 (IntAct/BioGRID) [PMID 21145461, 24981860]; S100P (BioGRID) [PMID 33961781]; SAMHD1 (IntAct/BioGRID) [PMID 21145461]; SAP130 (BioGRID) [PMID 18173839]; SDHA (IntAct/BioGRID) [PMID 21145461]; SDHB (IntAct/BioGRID) [PMID 21145461]; SEC23A (IntAct/BioGRID) [PMID 21145461]; SEC24A (HPRD) [PMID 17304241].
CUL2 interacts with SEM1 (IntAct/BioGRID) [PMID 24811749]; SENP8 (BioGRID) [PMID 12730221]; SERPINB12 (IntAct/BioGRID) [PMID 21145461]; SERPINB3 (IntAct/BioGRID) [PMID 21145461]; SERPINB4 (IntAct/BioGRID) [PMID 21145461]; SERPINC1 (BioGRID) [PMID 34324733]; SF3B3 (IntAct/BioGRID) [PMID 21145461, 23951410]; SH3GLB1 (IntAct/BioGRID) [PMID 20562859]; SHMT2 (BioGRID) [PMID 22658674]; SKAP1 (BioGRID) [PMID 26186194]; SKP1 (IntAct/DIP/BioGRID) [PMID 21145461, 21572988, 35831314]; SKP2 (BioGRID) [PMID 17786314]; SLAIN1 (BioGRID) [PMID 33961781]; SLAMF1 (BioGRID) [PMID 21145461]; SLBP (BioGRID) [PMID 28118078]; SLC15A3 (IntAct/BioGRID) [PMID 30833792]; SLC16A1 (IntAct/BioGRID) [PMID 21145461]; SLC25A3 (IntAct/BioGRID) [PMID 21145461]; SLC25A5 (IntAct/BioGRID) [PMID 21145461]; SMAD6 (IntAct/BioGRID) [PMID 21145461]; SMC3 (IntAct/BioGRID) [PMID 21145461]; SMPD4 (IntAct/BioGRID) [PMID 21145461]; SNCA (BioGRID) [PMID 36634849]; SNRNP200 (IntAct/BioGRID) [PMID 21145461]; SNRNP70 (IntAct/BioGRID) [PMID 21145461].
CUL2 interacts with SNRPA (IntAct/BioGRID) [PMID 21145461]; SNRPB (IntAct/BioGRID) [PMID 21145461]; SNRPC (IntAct/BioGRID) [PMID 21145461]; SNRPD1 (BioGRID) [PMID 21145461]; SNRPD2 (IntAct/BioGRID) [PMID 21145461]; SNRPD3 (IntAct/BioGRID) [PMID 21145461]; SNRPE (IntAct/BioGRID) [PMID 21145461]; SNRPF (IntAct/BioGRID) [PMID 21145461]; SNW1 (IntAct/BioGRID) [PMID 21145461]; SOCS1 (IntAct/BioGRID) [PMID 19327355, 29991678]; SOX9 (BioGRID) [PMID 33173725]; SQSTM1 (BioGRID) [PMID 22674379, 26743088, 34079125]; SRSF1 (IntAct/BioGRID) [PMID 21145461]; SRSF2 (IntAct/BioGRID) [PMID 21145461]; SRSF3 (IntAct/BioGRID) [PMID 21145461]; SRSF6 (IntAct/BioGRID) [PMID 21145461]; SRSF7 (IntAct/BioGRID) [PMID 21145461]; SSB (IntAct/BioGRID) [PMID 21145461, 35831314]; ST13 (BioGRID) [PMID 22863883]; STK11 (IntAct/BioGRID) [PMID 34591612]; STOM (IntAct/BioGRID) [PMID 17353931]; SYCE3 (IntAct/BioGRID) [PMID 28514442, 33961781]; SYNCRIP (IntAct/BioGRID) [PMID 21145461]; TAF1 (BIND) [PMID 12808131]; TAF15 (IntAct/BioGRID) [PMID 21145461].
CUL2 interacts with TARDBP (BioGRID) [PMID 26751167]; TAX1BP1 (BioGRID) [PMID 33545068]; TBC1D15 (IntAct/BioGRID) [PMID 21145461]; TBC1D17 (IntAct/BioGRID) [PMID 21145461]; TBC1D4 (IntAct/BioGRID) [PMID 21145461]; TCEAL1 (IntAct/BioGRID) [PMID 19615732]; TET2 (BioGRID) [PMID 29735542]; TFE3 (IntAct/BioGRID) [PMID 17353931]; TFG (IntAct/BioGRID) [PMID 21145461]; TIA1 (IntAct/BioGRID) [PMID 21145461]; TIAL1 (IntAct/BioGRID) [PMID 21145461]; TIMM13 (IntAct/BioGRID) [PMID 17353931]; TMCC3 (IntAct/BioGRID) [PMID 21145461]; TMPRSS11B (BioGRID) [PMID 34709727]; TMPRSS2 (BioGRID) [PMID 34709727]; TNRC6B (IntAct/BioGRID) [PMID 21145461]; TOMM20 (BioGRID) [PMID 33961781]; TOP2A (BioGRID) [PMID 19695223]; TOP3B (BioGRID) [PMID 34709727]; TP53 (BioGRID) [PMID 32807901]; TRA2B (IntAct/BioGRID) [PMID 21145461]; TRIM28 (IntAct/BioGRID) [PMID 21145461]; TRIM44 (IntAct/BioGRID) [PMID 21145461, 28514442, 33961781]; TRIM52 (BioGRID) [PMID 33961781]; TRIM67 (BioGRID) [PMID 36215168].
CUL2 interacts with TRIM9 (IntAct/BioGRID) [PMID 21145461]; TRIP12 (BioGRID) [PMID 33567268]; TRIP13 (DIP) [PMID 21572988]; TRMT112 (IntAct/BioGRID) [PMID 21145461]; TSGA10IP (IntAct/BioGRID) [PMID 26186194, 28514442]; TTN (IntAct/BioGRID) [PMID 21145461]; TUBA1C (IntAct/BioGRID) [PMID 21145461]; TUBA4A (IntAct/BioGRID) [PMID 21145461]; TUBB (IntAct/BioGRID) [PMID 21145461]; TUBB1 (IntAct/BioGRID) [PMID 21145461]; TUBB2A (IntAct/BioGRID) [PMID 21145461]; TUBB4B (IntAct/BioGRID) [PMID 21145461]; TUFM (IntAct/BioGRID) [PMID 21145461]; TUT4 (IntAct/BioGRID) [PMID 21145461]; TXN (IntAct/BioGRID) [PMID 21145461]; UBA52 (DIP) [PMID 22466964]; UBB (DIP) [PMID 22466964]; UBC (DIP/BioGRID) [PMID 17550899, 21145461, 22466964, 27001857]; UBE2D1 (BioGRID) [PMID 17132228, 17183367]; UBE2D3 (BioGRID) [PMID 32941802]; UBE2M (IntAct/BioGRID) [PMID 21145461, 28581483]; UBR1 (IntAct/BioGRID) [PMID 21145461]; UBXN1 (IntAct/BioGRID) [PMID 18775313, 21145461]; UBXN7 (IntAct/DIP/BioGRID) [PMID 18775313, 21145461, 22466964, 22537386, 26389662]; UNK (BioGRID) [PMID 25737280].
CUL2 interacts with USP25 (IntAct/BioGRID) [PMID 21145461, 28619731]; VBP1 (DIP) [PMID 21572988]; VCP (IntAct/DIP/BioGRID) [PMID 18775313, 21145461, 22466964]; VHL (IntAct/DIP/BioGRID/HPRD) [PMID 7660130, 9122164, 9447969, 9751722, 10318914, 10421634 and 49 more]; VWA7 (IntAct/BioGRID) [PMID 21145461]; WARS1 (BioGRID) [PMID 35831314]; WDR77 (IntAct/BioGRID) [PMID 21145461]; XRCC5 (BioGRID) [PMID 22863883]; XRCC6 (BioGRID) [PMID 22863883]; YAE1 (IntAct/BioGRID) [PMID 21145461]; YBX1 (IntAct/BioGRID) [PMID 21145461]; YBX3 (IntAct/BioGRID) [PMID 21145461]; YWHAQ (IntAct/BioGRID) [PMID 21145461]; YWHAZ (IntAct/BioGRID) [PMID 21145461]; ZER1 (IntAct/BioGRID) [PMID 17304241, 18187417]; ZNF488 (BioGRID) [PMID 21145461]; ZRANB1 (BioGRID) [PMID 35944360]; ZRANB3 (IntAct/BioGRID) [PMID 21145461]; ZYG11B (IntAct/BioGRID/HPRD) [PMID 17304241, 21145461, 33961781].
CUL2 is in a complex with APPBP2 (IntAct) [PMID 14681455, 22649776, 27222660, 32627813, 35978186]; CAND1 (CORUM) [PMID 12609982]; CCDC22 (CORUM) [PMID 23563313]; COMMD1 (CORUM) [PMID 23563313]; COPS8 (CORUM) [PMID 11337588]; CUL1 (CORUM) [PMID 11337588]; CUL3 (CORUM) [PMID 11337588]; ELOB (IntAct/CORUM) [PMID 9122164, 10535940, 14681455, 15601820, 21822215, 22649776 and 15 more]; ELOC (IntAct/CORUM) [PMID 9122164, 10535940, 14681455, 15601820, 21822215, 22649776 and 15 more]; FEM1A (IntAct) [PMID 14681455, 22649776, 27222660, 33398168]; FEM1B (IntAct) [PMID 14681455, 15601820, 29779948, 32627813, 33398168]; FEM1C (IntAct) [PMID 14681455, 22649776, 27222660, 29779948, 33398170]; GPS1 (CORUM) [PMID 11337588]; KLHDC10 (IntAct) [PMID 14681455, 22649776, 29779948, 32627813, 33909987]; KLHDC2 (IntAct) [PMID 14681455, 22649776, 27222660, 29779948, 32627813]; KLHDC3 (IntAct) [PMID 14681455, 22649776, 27222660, 34743205]; LAGE3 (CORUM) [PMID 22912744]; LRR1 (IntAct) [PMID 14681455, 15601820, 22649776, 27222660, 34700328]; OSGEP (CORUM) [PMID 22912744]; PRAME (IntAct/CORUM) [PMID 14681455, 21822215, 22649776, 22912744, 23460923, 27222660]; RBX1 (IntAct/CORUM) [PMID 10535940, 11337588, 12609982, 14681455, 15601820, 21822215 and 16 more]; SKP1 (CORUM) [PMID 11337588]; SKP2 (CORUM) [PMID 11337588]; VHL (IntAct/CORUM) [PMID 9122164, 10535940, 14681455, 15601820, 22649776, 25661653 and 2 more]; ZER1 (IntAct) [PMID 14681455, 22649776, 27222660, 31273098, 34214466].
CUL2 is in a complex with ZYG11B (IntAct) [PMID 14681455, 22649776, 27222660, 31273098, 32627813, 34214466].